GO term: positive regulation of D-glucose transmembrane transport
Species: Dictyostelium discoideum
Database: Gene Ontology annotations
Description: Any process that increases the frequency, rate or extent of glucose transport across a membrane. Glucose transport is the directed movement of the hexose monosaccharide glucose into, out of or within a cell, or between cells, by means of some agent such as a transporter or pore.
Identifier: GO:0010828
Synonyms: positive regulation of glucose transmembrane transport
Parent terms: is a regulation of D-glucose transmembrane transport; is a positive regulation of transmembrane transport
Regulates: positively regulates D-glucose transmembrane transport
Aspect: biological process
Evidence codes: IBA biological aspect of ancestor

Genes annotated directly (1):
- DDB_G0269546 (C2 calcium-dependent membrane targeting domain-containing protein): involved in, IBA
